Disease: spinal muscular atrophy with lower extremity predominant 2A
Species: Rattus norvegicus
Database: Alliance of Genome Resources disease annotations
Description: A spinal muscular atrophy with lower extremity predominance that is characterized by early childhood onset of muscle weakness and atrophy predominantly affecting the proximal and distal muscles of the lower extremity, although some patients may show upper extremity involvement and that has material basis in heterozygous mutation in the BICD2 gene on chromosome 9q22.
Identifier: DOID:0070349
Synonyms: GOWER'S MUSCULAR DYSTROPHY; SMALED2A; spinal muscular atrophy, lower extremity-predominant, 2A, AD; spinal muscular atrophy, lower extremity-predominant, 2A, autosomal dominant; spinal muscular atrophy, lower extremity-predominant, 2A, childhood onset, autosomal dominant; spinal muscular atrophy with lower extremity predominance 2A
Parent terms: is a spinal muscular atrophy with lower extremity predominant
Evidence codes: IEA electronic annotation

Associated genes (2):
- Bicd1 (BICD cargo adaptor 1): implicated via orthology, IEA based on BicD (Dme)
- Bicd2 (BICD cargo adaptor 2): implicated via orthology, IEA based on BICD2 (Hsa), BicD (Dme)
